COL27A1 (Homo sapiens): relations recorded in curated interaction databases

COL27A1 interacts with CUL7 (BioGRID) [PMID 31343991]; DVL2 (BioGRID) [PMID 34299191]; MCPH1 (BioGRID) [PMID 29150431]; PTPN14 (IntAct) [PMID 22898364]; SLFN11 (BioGRID) [PMID 33536335].